Organism: Homo sapiens
Source: Harmonizome dataset GO Molecular Function Annotations 2025
Set type: molecular function
Association: gene-molecular function associations from curated gene annotations
Measurement: association by literature curation

Genes (14):
TUT1, LSM2, SART3, LARP7, LSM3, METTL16, RBM22, LSM4, EIF5AL1, DDX39B, PRPF4, LSM7, PRPF8, LSM8

Set: U6 snRNA binding
Interacting selectively and non-covalently with the U6 small nuclear RNA (U6 snRNA). (Gene Ontology, GO_0017070)
Link: http://amigo.geneontology.org/amigo/term/GO:0017070
